Organism: Homo sapiens
Source: Rat Genome Database disease ontology annotations
Evidence codes: EXP inferred from experiment; IAGP association of genotype and phenotype; IDA direct assay; IEP expression pattern; IMP mutant phenotype; ISO sequence orthology

Genes annotated directly (31):
- F2RL1 (F2R like trypsin receptor 1): IEP PMID:17727088
- IL5 (interleukin 5): IEP PMID:22186238
- ALOX5AP (arachidonate 5-lipoxygenase activating protein): IEP PMID:19364335
- NR3C1 (nuclear receptor subfamily 3 group C member 1): IEP PMID:20185258
- EGR1 (early growth response 1): IAGP PMID:19833116
- ADIPOQ (adiponectin, C1Q and collagen domain containing): IEP PMID:19725899
- CD86 (CD86 molecule): IEP PMID:17088138
- ICAM1 (intercellular adhesion molecule 1): IEP PMID:19047814; ISO PMID:19968652
- ALB (albumin): EXP from CTD PMID:19389874
- CAT (catalase): IEP PMID:20493834
- IL1A (interleukin 1 alpha): IAGP PMID:14533660
- NOS3 (nitric oxide synthase 3): IAGP PMID:18086269
- IL13 (interleukin 13): IEP PMID:8520776
- CHIA (chitinase acidic): IEP PMID:20422678
- CCL2 (C-C motif chemokine ligand 2): IEP PMID:9865755
- TBXA2R (thromboxane A2 receptor): treatment, IMP PMID:15247523
- HMOX1 (heme oxygenase 1): IEP PMID:16540907
- IL4 (interleukin 4): IEP PMID:21171297; IEP PMID:9237816 | treatment, IEP PMID:15329007
- CCR2 (C-C motif chemokine receptor 2): IEP PMID:17982926
- IL17A (interleukin 17A): severity, IEP PMID:19226302
- MMP2 (matrix metallopeptidase 2): IEP PMID:19786210
- PTGS1 (prostaglandin-endoperoxide synthase 1): IEP PMID:19364335
- IL18 (interleukin 18): susceptibility, IAGP PMID:16406079
- CCR5 (C-C motif chemokine receptor 5): IEP PMID:17982926
- CD40 (CD40 molecule): ISO PMID:20226305
- GSTP1 (glutathione S-transferase pi 1): susceptibility, IAGP PMID:17181111
- IL1R1 (interleukin 1 receptor type 1): IDA PMID:18637763
- MMP9 (matrix metallopeptidase 9): IEP PMID:19786210
- IL2 (interleukin 2): IEP PMID:17608155
- PPARG (peroxisome proliferator activated receptor gamma): IEP PMID:17116814
- IFNGR1 (interferon gamma receptor 1): IAGP PMID:12851715

Disease: Perennial Allergic Rhinitis
Inflammation of the mucous membrane of the nose similar to that found in hay fever except that symptoms persist throughout the year. The causes are usually air-borne allergens, particularly dusts, feathers, molds, animal fur, etc.
Identifier: DOID:9003657
Synonyms: nonseasonal allergic rhinitis
Parent terms: is a allergic rhinitis
